GO term: methylgalactoside transmembrane transporter activity
Species: Escherichia coli K-12
Database: Gene Ontology annotations
Description: Enables the transfer of methylgalactoside from one side of a membrane to the other. Methylgalactoside is a compound in which the H of the OH group on carbon-1 of galactose is replaced by a methyl group.
Identifier: GO:0015592
Parent terms: is a carbohydrate derivative transmembrane transporter activity
Aspect: molecular function
Evidence codes: IBA biological aspect of ancestor; IDA direct assay; IMP mutant phenotype; NAS non-traceable author statement

Genes annotated directly (3):
- melB (melibiose:H(+)/Na(+)/Li(+) symporter): enables, IDA PMID:3311166
- mglA (D-galactose/methyl-galactoside ABC transporter ATP binding subunit): enables, IMP PMID:6807987; IBA
- mglC (D-galactose/methyl-galactoside ABC transporter membrane subunit): enables, IMP PMID:6807987

Complexes and other annotated entities (1):
- Beta-methyl-D-galactoside/galactose ABC transporter complex: enables, NAS PMID:18263746
